Organism: Homo sapiens
Source: miEAA, miRWalk GO mature

microRNAs (1):
hsa-miR-335-5p

microRNA set: GO0036094 small molecule binding
